Organism: Homo sapiens
Source: Harmonizome dataset GeneRIF Biological Term Annotations
Set type: biological term
Association: gene-biological term associations from literature-supported statements describing functions of genes
Measurement: association by literature curation

Genes (24):
AQP4, BDNF, EDN1, GFRA1, GFRA2, GJB2, GRXCR1, GSTT1, HGF, KCNJ10, KCNK6, KCTD12, LMO4, NRTN, OGN, OPA1, OTOF, P2RX2, PRPH, RET, RIPOR2, SLC1A1, SLC44A2, XIAP

Gene list: cochlea
A division of the bony labyrinth of the inner ear of higher vertebrates that is usually coiled like a snail shell and is the seat of the hearing organ. (BRENDA Tissue and Enzyme Source Ontology, BTO_0000267)
